# 3'-phosphoadenylylselenate reductase activity

Organism: Saccharomyces cerevisiae S288C
Source: Gene Ontology annotations
Aspect: molecular function
Evidence codes: TAS traceable author statement

Catalysis of the reaction: 3'-phosphoadenylylselenate + NADPH = adenosine 3',5'-bisphosphate + selenite + NADP+ + H+.

Genes annotated directly (1):
- MET16 (phosphoadenylyl-sulfate reductase (thioredoxin)): enables, TAS

Identifier: GO:0098624
Synonyms: PAPSe reductase activity
Parent terms: is a oxidoreductase activity, acting on NAD(P)H
